# coenzyme A catabolic process

Organism: Gallus gallus
Source: Gene Ontology annotations
Aspect: biological process
Evidence codes: IBA biological aspect of ancestor; IEA electronic annotation; ISS sequence or structural similarity

The chemical reactions and pathways resulting in the breakdown of coenzyme A, 3'-phosphoadenosine-(5')diphospho(4')pantatheine, an acyl carrier in many acylation and acyl-transfer reactions in which the intermediate is a thiol ester.

Genes annotated directly (2):
- NUDT19 (nudix hydrolase 19): involved in, ISS; IEA
- NUDT8 (nudix hydrolase 8): involved in, IBA

Identifier: GO:0015938
Synonyms: CoA catabolism; coenzyme A breakdown; coenzyme A catabolism; coenzyme A degradation
Parent terms: is a coenzyme A metabolic process; is a sulfur compound catabolic process; is a purine-containing compound catabolic process; is a nucleoside phosphate catabolic process
